Organism: Danio rerio
Source: Gene Ontology annotations
Aspect: biological process
Evidence codes: IMP mutant phenotype

Genes annotated directly (1):
- prkdc (protein kinase, DNA-activated, catalytic subunit): acts upstream of or within, IMP PMID:27566103

GO term: immunoglobulin heavy chain V-D-J recombination
The process in which immunoglobulin heavy chain V, D, and J gene segments are recombined within a single locus utilizing the conserved heptamer and nonomer recombination signal sequences (RSS).
Identifier: GO:0071707
Synonyms: immunoglobulin V-D-J joining
Parent terms: is a immunoglobulin V(D)J recombination
